Organism: Drosophila melanogaster
Source: FlyEnrichr library GO Biological Process GeneRIF
Set type: genes linked to the term through PubMed papers that mention both

Genes (12):
fz2, Nlg3, Nrx-IV, Nlg2, Vps16A, 192347, Lgr3, Ilp8, brp, Lar, RhoGAP100F, Nrx-1

Gene set: synapse maturation (GO:0060074)
